# MP_INCREASED_MINIATURE_EXCITATORY_POSTSYNAPTIC_CURRENT_AMPLITUDE

Organism: Mus musculus
Source: MSigDB 2026.2.Mm, Mammalian Phenotype Ontology

increase in the size (height or maximum displacement) of the miniature excitatory postsynaptic current wave

Members (11):
- Ank2 (ankyrin 2, brain)
- Arhgef9 (CDC42 guanine nucleotide exchange factor 9)
- Atad1 (ATPase family, AAA domain containing 1)
- Cacng2 (calcium channel, voltage-dependent, gamma subunit 2)
- Cd44 (CD44 antigen)
- Chmp4c (charged multivesicular body protein 4C)
- Dnm1 (dynamin 1)
- Eif4ebp2 (eukaryotic translation initiation factor 4E binding protein 2)
- Fmr1 (fragile X messenger ribonucleoprotein 1)
- Klhl17 (kelch-like 17)
- Syngap1 (synaptic Ras GTPase activating protein 1 homolog (rat))

Exact source: MP:0014373
